Organism: Homo sapiens
Source: Harmonizome dataset Sanger Dependency Map Cancer Cell Line Proteomics
Set type: cell line
Association: gene-cell line associations by differential expression of genes across cell lines
Measurement: protein expression by mass spectrometry

Higher abundance (100):
- MICALL1 (MICAL like 1)
- TMEM214 (transmembrane protein 214)
- UQCRFS1 (ubiquinol-cytochrome c reductase, Rieske iron-sulfur polypeptide 1)
- LOC105378547
- TMX4 (thioredoxin related transmembrane protein 4)
- HEXA (hexosaminidase subunit alpha)
- ASAH1 (N-acylsphingosine amidohydrolase 1)
- IMMT (inner membrane mitochondrial protein)
- RSRC2 (arginine and serine rich coiled-coil 2)
- HADHB (hydroxyacyl-CoA dehydrogenase trifunctional multienzyme complex subunit beta)
- SEC22B (SEC22 homolog B, vesicle trafficking protein)
- SLC1A4 (solute carrier family 1 member 4)
- SLC67A1 (solute carrier family 67 member 1)
- SIRPA (signal regulatory protein alpha)
- LMF2 (lipase maturation factor 2)
- RETSAT (retinol saturase)
- CYP51A1 (cytochrome P450 family 51 subfamily A member 1)
- SYNGR1 (synaptogyrin 1)
- IGSF8 (immunoglobulin superfamily member 8)
- WDFY1 (WD repeat and FYVE domain containing 1)
- GGCX (gamma-glutamyl carboxylase)
- CEACAM1 (CEA cell adhesion molecule 1)
- NCOR1 (nuclear receptor corepressor 1)
- ARL6IP5 (ARF like GTPase 6 interacting protein 5)
- NDUFA10 (NADH:ubiquinone oxidoreductase subunit A10)
- RPL36AP9 (ribosomal protein L36a pseudogene 9)
- GLA (galactosidase alpha)
- BCL2L13 (BCL2 like 13)
- HNRNPA3 (heterogeneous nuclear ribonucleoprotein A3)
- RAB7A (RAB7A, member RAS oncogene family)
- ACO2 (aconitase 2)
- MCAM (melanoma cell adhesion molecule)
- OTUD6B (OTU deubiquitinase 6B)
- NDUFA9 (NADH:ubiquinone oxidoreductase subunit A9)
- SORT1 (sortilin 1)
- MTX1 (metaxin 1)
- SACM1L (SAC1 like phosphatidylinositide phosphatase)
- DNAJC11 (DnaJ heat shock protein family (Hsp40) member C11)
- MKKS (MKKS centrosomal shuttling protein)
- EFL1 (elongation factor like GTPase 1)
- CLCN7 (Cl-/H+ antiporter 7)
- CD81 (CD81 molecule)
- NDUFS2 (NADH:ubiquinone oxidoreductase core subunit S2)
- CD109 (CD109 molecule)
- CYP27A1 (cytochrome P450 family 27 subfamily A member 1)
- ACOT7 (acyl-CoA thioesterase 7)
- NDUFC2 (NADH:ubiquinone oxidoreductase subunit C2)
- PRNP (prion protein (Kanno blood group))
- NDUFAF4 (NADH:ubiquinone oxidoreductase complex assembly factor 4)
- CD63 (CD63 molecule)
- RAB27A (RAB27A, member RAS oncogene family)
- GHRH (growth hormone releasing hormone)
- SLC35B2 (solute carrier family 35 member B2)
- NDUFS7 (NADH:ubiquinone oxidoreductase core subunit S7)
- NARS2 (asparaginyl-tRNA synthetase 2, mitochondrial)
- METTL9 (methyltransferase 9, His-X-His N1(pi)-histidine)
- NDUFB3 (NADH:ubiquinone oxidoreductase subunit B3)
- DHRS1 (dehydrogenase/reductase 1)
- NDUFA8 (NADH:ubiquinone oxidoreductase subunit A8)
- SEC61G (SEC61 translocon subunit gamma)
- OPA1 (OPA1 mitochondrial dynamin like GTPase)
- STX7 (syntaxin 7)
- SSR1 (signal sequence receptor subunit 1)
- LOC100129636
- BCS1L (BCS1 ubiquinol-cytochrome c reductase complex chaperone)
- ATAD3A (ATPase family AAA domain containing 3A)
- MAP2K6 (mitogen-activated protein kinase kinase 6)
- TIMMDC1 (translocase of inner mitochondrial membrane domain containing 1)
- POLG (DNA polymerase gamma, catalytic subunit)
- CYB5R1 (cytochrome b5 reductase 1)
- FBLL1 (fibrillarin like rRNA 2'-O-methyltransferase 1)
- GCLC (glutamate-cysteine ligase catalytic subunit)
- NDUFAF3 (NADH:ubiquinone oxidoreductase complex assembly factor 3)
- DPM1 (dolichyl-phosphate mannosyltransferase subunit 1, catalytic)
- GRIPAP1 (GRIP1 associated protein 1)
- SLC27A3 (solute carrier family 27 member 3)
- ATP1B3 (ATPase Na+/K+ transporting subunit beta 3)
- HADHA (hydroxyacyl-CoA dehydrogenase trifunctional multienzyme complex subunit alpha)
- RAB32 (RAB32, member RAS oncogene family)
- SOAT1 (sterol O-acyltransferase 1)
- TRABD (TraB domain containing)
- GNAI3 (G protein subunit alpha i3)
- MYO5A (myosin VA)
- ERGIC3 (ERGIC and golgi 3)
- CAMSAP2 (calmodulin regulated spectrin associated protein family member 2)
- KIAA2013 (KIAA2013)
- TIMM50 (translocase of inner mitochondrial membrane 50)
- WAPL (WAPL cohesin release factor)
- ACSL3 (acyl-CoA synthetase long chain family member 3)
- HSD17B12 (hydroxysteroid 17-beta dehydrogenase 12)
- MIMS2 (mitochondrial inner membrane structural 2)
- IL1RAP (interleukin 1 receptor accessory protein)
- SAMM50 (SAMM50 sorting and assembly machinery component)
- VKORC1 (vitamin K epoxide reductase complex subunit 1)
- PDIA5 (protein disulfide isomerase family A member 5)
- B3GAT3 (beta-1,3-glucuronyltransferase 3)
- MTX2 (metaxin 2)
- TCN1 (transcobalamin 1)
- QPCTL (glutaminyl-peptide cyclotransferase like)
- STRBP (spermatid perinuclear RNA binding protein)

Lower abundance (98):
ABI1, ALDH5A1, ARCN1, ARL3, ASCC2, ATN1, ATXN2, CAMK4, CAMKV, CBX5, CCS, CELF1, CERCAM, CHMP1A, CHRAC1, COG6, CORO7, CPSF7, CSRP2, DBNL, DCTN5, DDX42, DNAJA2, DNAJC2, DYNC2H1,
EDC3, EDC4, EPB41L1, ERI1, FAM114A2, FKBP15, FNBP4, FOXK1, GABPA, GAPVD1, GEMIN5, GTF2I, HSP90AB2P, IDE, ISY1, KRT75, LSM1, MOCS1, NCK2, NCOR2, NELFA, NEMF, NFYC, NLGN1, NTF3,
NTMT1, NUDCD2, NXN, PCYT1A, PEX19, PLSCR3, POLD2, PPA1, PPM1G, PPP1R12A, PPP6C, PRDX2, PRRC2A, PTPRK, PUM1, RAVER1, RIF1, RMI2, RNF167, RNF40, RNY3P9, RPAP3, RTF1, SAMD1, SEPHS1,
SF1, SLAIN2, SLC4A1AP, SMYD3, STRIP1, STX17, STX2, SZRD1, TAF5, TERF2IP, THYN1, TMPPE, TRIO, TSNAX, TTC22, TTC4, TUBAL3, UBE2B, UBR5, USP10, YJU2, YWHAG, ZNF830

Gene set: SK-MEL-28
Link: https://cellmodelpassports.sanger.ac.uk/passports/SIDM00081
